# establishment of spindle localization

Organism: Caenorhabditis elegans
Source: Gene Ontology annotations
Aspect: biological process
Evidence codes: IEA electronic annotation; IMP mutant phenotype

The directed movement of the spindle to a specific location in the cell.

Genes annotated directly (1):
- dhc-1 (Dynein heavy chain, cytoplasmic): involved in, IMP PMID:23027904; IEA

Further genes annotated to more specific terms (70):
ags-3, npp-3, npp-1, cmd-1, let-99, ced-10, saps-1, tba-1, hmr-1, unc-116, gpr-2, mom-5, mel-26, let-711, skr-2, mes-1, klc-1, ooc-3, aspm-1, ced-12, zyg-8, mom-2, mls-2, tba-2, ced-7,
par-3, dnc-1, ced-1, gpa-16, bar-1, wrm-1, gsk-3, mig-5, src-1, gad-1, apc-1, F01G10.5, dnc-2, lin-5, lis-1, par-6, atx-2, gpr-1, dcn-1, cls-2, nud-2, klc-2, par-5, dsh-2, R07E4.1,
ced-6, H05L14.3, dsh-1, gpb-1, cdc-42, ubxn-2, npp-11, pab-1, egl-20, csn-3, cls-3, cls-1, hmp-2, pph-6, ppfr-1, npp-13, npp-4, lgl-1, kca-1, mig-14

Identifier: GO:0051293
Synonyms: establishment of spindle localisation; spindle positioning
Parent terms: is a microtubule cytoskeleton organization; is a establishment of localization in cell; is a spindle localization; is a establishment of organelle localization
Child terms with annotated genes: establishment of mitotic spindle localization (62); establishment of spindle orientation (50); establishment of meiotic spindle localization (9)
